Gene list: steroid hydroxylase activity (GO:0008395)
Species: Caenorhabditis elegans
Database: WormEnrichr library Coexpression Predicted GO Molecular Function 2018
Set type: genes predicted for the term from their co-expression with genes already linked to it

Genes (195):
cyp-33C9, dach-1, ugt-25, Y32F6A.5, sulp-8, F35C8.5, ugt-41, flr-1, R11F4.1, cyp-34A2, slcf-1, asp-3, ctl-2, cyp-34A8, gba-1, cyp-34A5, kcc-2, Y70G10A.3, R02F2.8, clp-4, ugt-58, comt-4, cyp-35A4, itr-1, twk-5,
abhd-5.1, ugt-2, spp-1, zipt-2.1, fat-4, Y51B9A.9, avr-15, asp-4, scrm-1, cyp-33C6, cyp-35C1, lgc-32, catp-3, kgb-2, ftn-1, sod-4, pgp-11, best-15, acox-1.4, dhs-3, pept-3, R07E3.4, cyp-35A1, C18B2.4, Y7A5A.1,
zmp-3, gcp-2.1, cyp-33E2, ceeh-1, twk-34, glt-1, catp-1, lgmn-1, F25E2.3, gob-1, exc-15, sulp-7, bar-1, D2030.2, ctsa-2, bcmo-2, vhp-1, C26B9.5, cyp-35B2, acl-7, abt-4, F47E1.2, inx-9, cyp-33C4, klp-4,
pbo-4, ugt-54, F35F10.1, cyp-34A9, tps-2, ugt-24, comt-3, cest-13, glna-1, pyk-2, ZK1290.5, acl-12, nlp-40, asp-6, fard-1, hmit-1.3, smf-3, ctsa-1.2, cyp-33C8, pck-2, cpz-2, ges-1, cyp-33E1, glc-1, Y105C5A.24,
vglu-3, nex-3, hizr-1, F09G2.1, sek-4, ugt-66, osm-11, swt-1, tps-1, asm-2, R08F11.1, cpr-3, pcp-1, ZK550.6, spl-3, ipla-2, cest-26, vem-1, lipl-4, lipl-5, R07E3.1, slc-9B.2, cyp-35A3, gem-1, cyp-35B1,
pgp-3, F19C7.2, endu-1, ipgm-1, Y43C5A.3, ugt-8, cyp-34A7, Y9C9A.16, cyp-35B3, best-24, cyp-33C7, cat-4, fat-3, ceeh-2, tdo-2, jun-1, cgt-2, B0252.1, cri-2, F11F1.1, best-21, nhr-8, B0303.11, pept-2, npr-28,
ugt-27, fat-5, cest-1.1, F56F10.1, glna-2, cyp-33C3, fat-2, K07E3.4, Y47G6A.5, argn-1, swt-6, fshr-1, tbb-6, ctsa-1.1, twk-1, lin-18, C31H5.6, kin-16, ugt-14, best-5, Y40H7A.10, let-23, ugt-21, srp-8, pmt-1,
srp-6, klo-1, cdc-50.B, acox-3, mdl-1, cyp-33E3, msi-1, fat-6, cpt-3, R09F10.1, asp-5, Y4C6B.2, sma-10, sulp-2, nhx-4, cyp-35A2, F22E12.1, tbh-1, fut-1, ugt-22
